# Clotiazepam

Organism: Homo sapiens
Source: Harmonizome dataset DrugBank Drug Targets
Set type: drug
Association: protein-drug associations by manual literature curation
Measurement: association by literature curation

Genes (18):
GABRR2, GABRR1, GABRA2, GABRE, GABRB1, GABRA5, GABRG3, CYP2C18, GABRD, GABRP, GABRG1, GABRB2, GABRG2, CYP2B6, GABRA1, GABRB3, GABRR3, GABRA3

Link: http://www.drugbank.ca/drugs/DB01559
